Organism: Homo sapiens
Source: Harmonizome dataset Biocarta Pathways
Set type: pathway
Association: protein-pathway associations from curated pathways
Measurement: association by literature curation

Genes (29):
- EDN1 (endothelin 1)
- GNGT1 (G protein subunit gamma transducin 1)
- CCR3 (C-C motif chemokine receptor 3)
- P2RY2 (purinergic receptor P2Y2)
- CCL4 (C-C motif chemokine ligand 4)
- CHRM1 (cholinergic receptor muscarinic 1)
- PTGER1 (prostaglandin E receptor 1)
- CXCR4 (C-X-C motif chemokine receptor 4)
- CCR5 (C-C motif chemokine receptor 5)
- EDNRB (endothelin receptor type B)
- PRKAR1A (protein kinase cAMP-dependent type I regulatory subunit alpha)
- AGT (angiotensinogen)
- CCL11 (C-C motif chemokine ligand 11)
- AGTR2 (angiotensin II receptor type 2)
- GNAS (GNAS complex locus)
- F2 (coagulation factor II, thrombin)
- FPR1 (formyl peptide receptor 1)
- PRKAR2B (protein kinase cAMP-dependent type II regulatory subunit beta)
- PRKACB (protein kinase cAMP-activated catalytic subunit beta)
- PRKACG (protein kinase cAMP-activated catalytic subunit gamma)
- ADCY1 (adenylate cyclase 1)
- HTR2C (5-hydroxytryptamine receptor 2C)
- ADRA1B (adrenoceptor alpha 1B)
- GNB1 (G protein subunit beta 1)
- CXCL12 (C-X-C motif chemokine ligand 12)
- EDNRA (endothelin receptor type A)
- PRKAR1B (protein kinase cAMP-dependent type I regulatory subunit beta)
- PRKAR2A (protein kinase cAMP-dependent type II regulatory subunit alpha)
- ADRB2 (adrenoceptor beta 2)

Gene set: activation of camp-dependent protein kinase pka
